Gene list: CHMP2A
Species: Homo sapiens
Database: Enrichr library BioPlex 2017
Set type: proteins that physically interact with the named protein or belong to its complex
Resource: http://bioplex.hms.harvard.edu/

Genes (10):
- CCDC83 (coiled-coil domain containing 83)
- CHMP5 (charged multivesicular body protein 5)
- DECR1 (2,4-dienoyl-CoA reductase 1)
- OSTF1 (osteoclast stimulating factor 1)
- SIX2 (SIX homeobox 2)
- SNAP23 (synaptosome associated protein 23)
- SPAST (spastin)
- STAMBP (STAM binding protein)
- TRIM35 (tripartite motif containing 35)
- VTA1 (vesicle trafficking 1)
